dynein intermediate chain binding
Bos taurus, Gene Ontology annotations

Binding to an intermediate chain of the dynein complex.

Identifier: GO:0045505
Parent terms: is a protein binding
Aspect: molecular function
Evidence codes: IBA biological aspect of ancestor; IEA electronic annotation; ISS sequence or structural similarity

Genes annotated directly (3):
- DYNLL1 (dynein light chain LC8-type 1): enables, IBA; IEA
- HOOK3 (hook microtubule tethering protein 3): enables, ISS
- DNAAF5 (dynein axonemal assembly factor 5): enables, IBA; IEA

Genes annotated directly: enables, IEA (9):
BICD1, DNAAF6, DNAH12, DNAH5, DNAH8, DNAH9, DYNC2H1, FRRS1L, HTT

Genes annotated directly: enables, IEA; IBA (8):
- DNAH1 (dynein axonemal heavy chain 1)
- DNAH11 (dynein axonemal heavy chain 11)
- DNAH14 (dynein axonemal heavy chain 14)
- DNAH2 (dynein axonemal heavy chain 2)
- DNAH3 (dynein axonemal heavy chain 3)
- DNAH6 (dynein axonemal heavy chain 6)
- DNAH7 (dynein axonemal heavy chain 7)
- DYNC1H1 (dynein cytoplasmic 1 heavy chain 1)

Genes annotated directly: enables, IBA (9):
- DYNLL2 (dynein light chain LC8-type 2)
- DYNLRB1 (dynein light chain roadblock-type 1)
- DYNLRB2 (dynein light chain roadblock-type 2)
- DYNLT1 (dynein light chain Tctex-type 1)
- DYNLT2 (dynein light chain Tctex-type 2)
- DYNLT2B (dynein light chain Tctex-type 2B)
- DYNLT4 (dynein light chain Tctex-type 4)
- DYNLT5 (dynein light chain Tctex-type family member 5)
- LOC101902787 (dynein light chain Tctex-type 1-like)
